GO term: response to mycotoxin
Species: Arabidopsis thaliana
Database: Gene Ontology annotations
Description: Any process that results in a change in state or activity of a cell or an organism (in terms of movement, secretion, enzyme production, gene expression, etc.) as a result of a mycotoxin stimulus. A mycotoxin is a toxic chemical substance produced by fungi.
Identifier: GO:0010046
Parent terms: is a response to toxic substance
Aspect: biological process
Evidence codes: IEP expression pattern; IMP mutant phenotype

Genes annotated directly (4):
- AT1G13680 (PLC-like phosphodiesterases superfamily protein): acts upstream of or within positive effect, IMP PMID:33735457
- AT1G14755 (S locus-related glycoprotein 1 (SLR1) binding pollen coat protein family): involved in, IEP PMID:41898882
- BETA-OHASE 1 (beta-hydroxylase 1): involved in, IEP PMID:41898882
- JAR1 (Auxin-responsive GH3 family protein): involved in, IMP PMID:11041879
